# TG(24:1(15Z)/18:2(9Z,12Z)/18:3(6Z,9Z,12Z))

Organism: Homo sapiens
Source: Harmonizome dataset HMDB Metabolites of Enzymes
Set type: metabolite
Association: protein-metabolite associations by manual literature curation
Measurement: association by literature curation

Genes (34):
CD36, MOGAT2, CETP, CPT2, PNPLA3, CEL, P4HB, PNLIPRP1, PNLIPRP2, MOGAT3, APOB, LIPG, APOC3, MGLL, MTTP, APOA1, APOA4, DGAT1, CPT1B, MOGAT1, LIPE, CPT1A, LIPA, PNPLA4, PNLIP,
DGAT2, CES1, SLC27A1, APOE, LIPC, LIPF, PLB1, APOA5, LPL

Link: http://www.hmdb.ca/metabolites/HMDB52159
